Organism: Homo sapiens
Source: GTRD 20.06 (part 2 of 3)
Method: at least one ChIP-seq meta-cluster of the factor in the promoter, -1000 to +100 bp from the transcription start site

Bound genes, continued:
ENSG00000266865, ENSG00000266904, ENSG00000266929, ENSG00000266969, ENSG00000267001, ENSG00000267002, ENSG00000267059, ENSG00000267110, ENSG00000267120, ENSG00000267140, ENSG00000267228, ENSG00000267261, ENSG00000267314, ENSG00000267321, ENSG00000267334, ENSG00000267340, ENSG00000267395, ENSG00000267676, ENSG00000267737, ENSG00000267740, ENSG00000267751, ENSG00000267986, ENSG00000268061, ENSG00000268107, ENSG00000268133,
ENSG00000268186, ENSG00000268230, ENSG00000268364, ENSG00000268400, ENSG00000268643, ENSG00000268744, ENSG00000268858, ENSG00000268870, ENSG00000269038, ENSG00000269139, ENSG00000269307, ENSG00000269388, ENSG00000269476, ENSG00000269514, ENSG00000269533, ENSG00000269755, ENSG00000269859, ENSG00000269961, ENSG00000270024, ENSG00000270136, ENSG00000270177, ENSG00000270316, ENSG00000270412, ENSG00000270419, ENSG00000270607,
ENSG00000270876, ENSG00000270982, ENSG00000271040, ENSG00000271099, ENSG00000271335, ENSG00000271741, ENSG00000271853, ENSG00000271855, ENSG00000271938, ENSG00000272104, ENSG00000272145, ENSG00000272162, ENSG00000272172, ENSG00000272192, ENSG00000272273, ENSG00000272277, ENSG00000272410, ENSG00000272438, ENSG00000272459, ENSG00000272523, ENSG00000272524, ENSG00000272617, ENSG00000272645, ENSG00000272657, ENSG00000272663,
ENSG00000272677, ENSG00000272693, ENSG00000272752, ENSG00000272762, ENSG00000272772, ENSG00000272822, ENSG00000272853, ENSG00000272869, ENSG00000272888, ENSG00000272894, ENSG00000272896, ENSG00000272931, ENSG00000272933, ENSG00000272980, ENSG00000273004, ENSG00000273015, ENSG00000273025, ENSG00000273084, ENSG00000273155, ENSG00000273179, ENSG00000273184, ENSG00000273189, ENSG00000273217, ENSG00000273269, ENSG00000273299,
ENSG00000273432, ENSG00000273734, ENSG00000274086, ENSG00000274322, ENSG00000274396, ENSG00000274430, ENSG00000274605, ENSG00000274864, ENSG00000275613, ENSG00000275646, ENSG00000275693, ENSG00000276087, ENSG00000276116, ENSG00000276609, ENSG00000276784, ENSG00000276991, ENSG00000277108, ENSG00000277142, ENSG00000277460, ENSG00000277511, ENSG00000277524, ENSG00000277602, ENSG00000277694, ENSG00000278013, ENSG00000278144,
ENSG00000278952, ENSG00000278966, ENSG00000279036, ENSG00000279048, ENSG00000279140, ENSG00000279259, ENSG00000279306, ENSG00000279407, ENSG00000279446, ENSG00000279491, ENSG00000279539, ENSG00000279584, ENSG00000279609, ENSG00000279613, ENSG00000279691, ENSG00000279753, ENSG00000279809, ENSG00000279840, ENSG00000279865, ENSG00000279879, ENSG00000280129, ENSG00000280277, ENSG00000280440, ENSG00000280571, ENSG00000280671,
ENSG00000280717, ENSG00000280734, ENSG00000280987, ENSG00000281010, ENSG00000282278, ENSG00000282381, ENSG00000282527, ENSG00000282682, ENSG00000282827, ENSG00000282996, ENSG00000283189, ENSG00000283208, ENSG00000283321, ENSG00000283352, ENSG00000283549, ENSG00000283563, ENSG00000283590, ENSG00000283635, ENTPD1-AS1, ENTPD3-AS1, ENTPD7, ENTR1, ENTREP3, ENY2, EOLA2,
EOLA2-DT, EP300, EP400, EP400P1, EPAS1, EPB41, EPB41L2, EPB41L3, EPB41L4B, EPB41L5, EPC1, EPC1-AS1, EPCIP-AS1, EPHA5, EPHA5-AS1, EPHB1, EPHB3, EPHX1, EPOR, EPRS1, EPS15L1, EPS8, ERBB3, ERBIN, ERCC1,
ERCC2, ERCC5, ERCC6, ERCC6L, ERF, ERG28, ERGIC1, ERGIC2, ERGIC3, ERH, ERI1, ERI2, ERI3, ERICH6, ERICH6-AS1, ERLEC1, ERLIN1, ERP44, ERRFI1, ESCO1, ESCO2, ESD, ESF1, ESPL1, ESR2,
ESRRA, ESS2, ESYT1, ETAA1, ETF1, ETFA, ETFBKMT, ETFDH, ETFRF1, ETHE1, ETNK1, ETNK1-DT, ETS1, EVI5, EVI5L, EVL, EXD2, EXD3, EXO1, EXO5, EXOC1, EXOC4, EXOC5, EXOC7, EXOG,
EXOSC2, EXOSC3, EXOSC4, EXOSC5, EXOSC6, EXOSC7, EXOSC8, EXT1, EXT2, EYA1, EYA3, EYA4, EZH1, EZR, F3, F8, FAABTP, FAAP24, FABP5P3, FADS1, FADS2, FAF1, FAF2, FAHD1, FAHD2A,
FALEC, FAM107B, FAM110A, FAM114A2, FAM117A, FAM120B, FAM135A, FAM13A, FAM13C, FAM149B1, FAM162A, FAM168A, FAM171A2, FAM171B, FAM174C, FAM185A, FAM193A, FAM193B, FAM199X, FAM20B, FAM20C, FAM219A, FAM21EP, FAM220A, FAM221A,
FAM222A, FAM227B, FAM228B, FAM229B, FAM234A, FAM241B, FAM3C, FAM43A, FAM86DP, FAM91A1, FANCA, FANCB, FANCD2, FANCE, FANCG, FANK1, FAR1, FARS2, FASTKD1, FASTKD3, FASTKD5, FAT4, FAU, FAXC, FAXDC2,
FBF1, FBL, FBRS, FBXL12, FBXL17, FBXL18, FBXL19, FBXL19-AS1, FBXL6, FBXL7, FBXL8, FBXL9P, FBXO10, FBXO15, FBXO16, FBXO2, FBXO21, FBXO22, FBXO24, FBXO25, FBXO31, FBXO32, FBXO34, FBXO34-AS1, FBXO36,
FBXO38, FBXO42, FBXO45, FBXO46, FBXO7, FBXW2, FBXW5, FBXW7, FBXW8, FCF1, FCHO1, FCHSD2, FCSK, FDFT1, FDPS, FDX1, FDX2, FDXR, FEM1A, FEN1, FER1L4, FERRY3, FGD4, FGD5-AS1, FGF9,
FGFR1, FGFR2, FHAD1, FHIP1A, FHIP1A-DT, FHIP1B, FHL1, FHL1P1, FHOD1, FIBP, FICD, FIG4, FIGNL1, FILIP1L, FIP1L1, FIS1, FITM2, FKBP10, FKBP14, FKBP1A, FKBP2, FKBP3, FKBP4, FKBP5, FKBP7,
FKBP9, FKTN, FKTN-AS1, FLAD1, FLJ30679, FLNA, FLNC-AS1, FLOT1, FLT3LG, FLT4, FLVCR1, FLVCR1-DT, FLYWCH1, FLYWCH2, FMC1, FMC1-LUC7L2, FMN2, FMNL2, FMNL3, FMO5, FMR1, FMR1-AS1, FNBP4, FNIP1, FNTB,
FOCAD-AS1, FOSB, FOXA3, FOXC2, FOXD1, FOXD3, FOXD3-AS1, FOXJ1, FOXJ3, FOXK2, FOXN2, FOXN3, FOXN3-AS1, FOXO3, FOXO4, FOXP1, FOXRED1, FPGS, FPGT, FPGT-TNNI3K, FRA10AC1, FRAT2, FREM2, FRG1, FRG1-DT,
FRG1HP, FRMD3-AS1, FRMD8, FRS3, FSAF1, FSCN1, FSD1L, FSIP2, FTCD, FTCDNL1, FTH1, FTSJ1, FUBP3, FUCA1, FUCA2, FUNDC1, FUNDC2, FUS, FUT8, FUZ, FXN, FXR2, FYN, FYRD1, FYTTD1,
FZD1, FZD5, FZD8, FZR1, G3BP2, G6PC3, GAA, GABARAP, GABARAPL1, GABARAPL2, GABPA, GABPB2, GABRQ, GADD45A, GADD45G, GALC, GALE, GALNS, GALNT10, GALNT11, GALNT13, GALNT18, GAN, GAR1, GAR1-DT,
GARIN5A, GARNL3, GARRE1, GARS1, GART, GAS1RR, GAS2L1, GAS2L3, GAS5, GAS7, GATA4, GATA6, GATA6-AS1, GATAD2A, GATC, GBA1, GBX2, GCA, GCAT, GCC1, GCC2, GCC2-AS1, GCDH, GCH1, GCNT1,
GCNT2, GDI1, GDPD1, GDPGP1, GEM, GEMIN5, GEMIN7, GEMIN8, GET1, GET4, GFI1, GFM1, GFM2, GFOD3P, GFPT1, GFUS, GGA1, GGA2, GGA3, GGCT, GGH, GGNBP2, GHET1, GHITM, GID4,
GID8, GIGYF2, GIHCG, GINS1, GINS2, GINS3, GINS4, GIPC1, GIT2, GJA3, GK, GK5, GLB1, GLB1L3, GLE1, GLG1, GLI2, GLI3, GLIPR1L1, GLMP, GLOD4, GLRX5, GLS, GLT8D2, GLUD1,
GLUD1P2, GLUD1P3, GM2A, GMCL1, GMDS, GMDS-DT, GMEB1, GMFB, GMNN, GMPPA, GMPPB, GMPS, GNA12, GNAI2, GNAI3, GNAT2, GNB1, GNB1L, GNE, GNG5, GNL2, GNL3, GNL3L, GNPAT, GNPDA2,
GNPTG, GNS, GOLGA1, GOLGA2, GOLGA3, GOLGA5, GOLGA7, GOLGA8A, GOLGB1, GOLPH3, GOLPH3L, GOLT1B, GON4L, GON7, GOPC, GORAB-AS1, GORASP2, GOSR1, GOT1, GOT1-DT, GPAA1, GPALPP1, GPAM, GPAT4, GPATCH3,
GPATCH8, GPBP1, GPBP1L1, GPC4, GPCPD1, GPHN, GPHRA, GPHRB, GPKOW, GPM6A, GPNMB, GPR107, GPR108, GPR137, GPR137C, GPR146, GPR160, GPR199P, GPR27, GPR3, GPR85, GPS1, GPS2, GPT2, GPX4,
GRAMD1C, GRB2, GRHL1, GRHPR, GRIA2, GRID2IP, GRIK4, GRK4, GRPEL2, GRWD1, GSK3A, GSK3B-DT, GSR, GSTM2, GSTM4, GSTO2, GSTP1, GTF2B, GTF2H1, GTF2H3, GTF2H4, GTF2H5, GTF2I, GTF2IRD1, GTF2IRD1P1,
GTF3A, GTF3C3, GTF3C6, GTPBP3, GTPBP4, GTPBP6, GTPBP8, GTSE1, GTSE1-DT, GUCD1, GUCY1B1, GUF1, GUK1, GULP1, GUSBP1, GUSBP11, GUSBP2, GVQW3, GXYLT1, GYG1, GYS1, GZF1, H1-10, H1-4, H1-9P,
H2AC12, H2AC15, H2AC17, H2AC20, H2AC4, H2AC6, H2AZ1, H2AZ2, H2AZ2-DT, H2BC12, H2BC15, H2BC17, H2BC21, H2BC26, H2BC4, H2BC6, H3-3B, H3C12, H3C6, H4C1, H6PD, HABP4, HACD3, HACE1, HACL2,
HADH, HAGH, HAND2, HAND2-AS1, HAPSTR1, HARBI1, HARS1, HARS2, HAT1, HAUS2, HAUS3, HAUS5, HAUS5-DT, HAUS7, HAUS8, HAVCR2, HBEGF, HBS1L, HCCS, HCCS-DT, HCFC1, HCFC1R1, HCFC2, HCG25, HCG27,
HCN2, HDAC1, HDAC10, HDAC11, HDAC11-AS1, HDAC4, HDAC4-AS1, HDAC9, HDDC3, HDGF, HDHD3, HDLBP, HEBP2, HEG1, HELQ, HEMK1, HERC1, HERC2P2, HERC3, HERC5, HERPUD1, HERPUD2, HERPUD2-AS1, HES1, HES4,
HES6, HEXB, HEXIM1, HEXIM2, HEY1, HGH1, HHAT, HIBCH, HID1, HIF1A, HIF1A-AS3, HIF1AN, HIGD1A, HIGD2B, HILPDA, HILPDA-AS1, HINFP, HINT1, HIPK1, HIPK1-AS1, HIRA, HIRIP3, HIVEP3, HJURP, HK2,
HK2-DT, HLA-DMA, HLCS, HLF, HLTF, HM13, HMBS, HMCES, HMG20A, HMGA1, HMGB3, HMGB3P22, HMGCL, HMGCLL1, HMGCR, HMGCS1, HMGN1, HMGN2, HMGN3, HMGXB4, HMMR, HMOX1, HMX1, HNRNPAB, HNRNPC,
HNRNPD, HNRNPDL, HNRNPF, HNRNPH1, HNRNPK, HNRNPL, HNRNPLL, HNRNPU, HNRNPUL1, HNRNPUL2, HNRNPUL2-BSCL2, HOMEZ, HOOK2, HOOK3, HOTAIRM1, HOXA10, HOXA13, HOXB-AS1, HOXB2, HOXB8, HOXB9, HOXC-AS1, HOXC4, HOXC9, HOXD8,
HPCAL4, HPF1, HPGD, HPS1, HPS4, HPS5, HRAS, HROB, HS1BP3, HS3ST3A1, HSBP1, HSBP1L1, HSCB, HSD11B1L, HSD11B2, HSD17B1-AS1, HSD17B10, HSD17B12, HSD17B4, HSD17B6, HSD17B8, HSDL1, HSDL2, HSF2, HSP90AA1,
HSP90AB1, HSP90B1, HSPA14, HSPA2, HSPA2-AS1, HSPA5, HSPA5-DT, HSPB6, HSPBAP1, HTATSF1, HTD2, HTR5A, HTRA2, HUS1, HUWE1, HYCC1, HYI, HYI-AS1, HYKK, HYPK, IARS1, IBA57, IBA57-DT, ICA1, ICAM4-AS1,
ICAM5, ICE2, ID1, ID2, ID2-AS1, ID3, IDE, IDH1, IDH3A, IDH3B, IDH3G, IDS, IER2, IER3IP1, IER5, IFFO1, IFI27L1, IFNAR1, IFNGR1, IFRD2, IFT172, IFT22, IFT38, IFT52, IFT54,
IFT56, IFT70B, IFT74, IFT74-AS1, IGF1R, IGF2BP1, IGF2BP3, IGFL4, IGFLR1, IGHMBP2, IGSF11, IGSF3, IGSF8, IGSF9, IGSF9B, IKBKB, IKBKB-DT, IKZF3, IKZF5, IL13RA1, IL17RB, IL17RD, IL18R1, IL23A, IL5RA,
IL6ST, IL6ST-DT, ILF2, ILF3, ILF3-DT, ILK, ILRUN, ILRUN-AS1, IMMP1L, IMP3, IMPA1, IMPACT, IMPDH1, IMPDH2, INCA1, INCENP, ING4, ING5, INIP, INKA2, INO80, INO80B, INO80B-WBP1, INO80C, INO80E,
INPP5A, INPP5B, INPP5K, INSIG1, INSIG1-DT, INSIG2, INSM2, INSR, INTS1, INTS10, INTS14, INTS4, INTS5, INTS7, INTU, INVS, IP6K1, IP6K2, IPMK, IPO11, IPO4, IPO7, IPO8, IPO9, IPO9-AS1,
IPPK, IQCB1, IQCC, IQCE, IQCH, IQGAP3, IQSEC1, IRAG1-AS1, IRAK4, IREB2, IRF2BP2, IRF3, IRF8, ISCU, ISG15, ISL1, ISL1-DT, ISL2, ISLR2, ISOC1, ISOC2, IST1, ISY1, ISY1-RAB43, ITCH,
ITFG1, ITFG2-AS1, ITGA9-AS1, ITGB1, ITGB1-DT, ITGB1BP1, ITGB3, ITK, ITPR1, ITPR1-DT, ITPRIPL2, ITSN2, IVNS1ABP, IWS1, IZUMO4, JADE1, JAGN1, JAK1, JAM3, JARID2, JARID2-AS1, JMJD1C, JMJD6, JMJD8, JOSD2,
JPT2, JPX, JSRP1, JUN, JUND, KANK3, KANSL1, KANSL1-AS1, KANSL3, KAT2B, KAT6B, KAT7, KAT8, KATNA1, KATNAL1, KATNBL1, KAZALD1, KBTBD2, KBTBD6, KBTBD6-DT, KBTBD7, KBTBD8, KCNA3, KCNAB2, KCNC3,
KCNH1, KCNH2, KCNH6, KCNIP1-AS1, KCNIP2-AS1, KCNJ4, KCNK5, KCNMB4, KCNQ1OT1, KCTD10, KCTD14, KCTD15, KCTD16, KCTD18, KCTD21, KCTD21-AS1, KCTD6, KCTD7, KDELR1, KDELR2, KDELR3, KDM1A, KDM1B, KDM2A, KDM3A,
KDM4B, KDM4C, KDM4D, KDM5A, KDM5B, KDM6B, KDM7A, KDM7A-DT, KDM8, KEAP1, KHDC4, KHK, KHNYN, KIAA0232, KIAA0319L, KIAA0513, KIAA0586, KIAA1328, KIAA1586, KIAA1958, KIF13A, KIF14, KIF18A, KIF18B, KIF1B,
KIF1C, KIF20A, KIF20B, KIF21A, KIF22, KIF27, KIF2C, KIF3B, KIF4A, KIF5A, KIF5B, KIF9, KIFBP, KIFC1, KIFC2, KIT, KITLG, KIZ, KLC4, KLF10, KLF11, KLF13, KLF16, KLF6, KLHDC1,
KLHDC10, KLHDC2, KLHDC4, KLHL11, KLHL12, KLHL17, KLHL18, KLHL2, KLHL20, KLHL27, KLHL7, KLLN, KLRG1, KLRG2, KMT2A, KMT2B, KMT2C, KMT5A, KMT5B, KPNA1, KPNA2, KPNA3, KPNA4, KPNA5, KPNA6,
KPNB1, KPNB1-DT, KPTN, KRAS, KREMEN1, KRI1, KRR1, KRT8, KRTAP5-5, KSR2, KTI12, KXD1, KYAT1, L2HGDH, L3MBTL2, L3MBTL3, LAMA3, LAMB1, LAMB2, LAMP1, LAMTOR1, LAMTOR2, LAMTOR3, LAMTOR4, LAMTOR5,
LAMTOR5-AS1, LANCL1, LAP3, LAPTM4A, LARGE1, LARP1B, LARP4B, LARS2, LAS1L, LASP1, LATS1, LATS2, LBR, LCDR, LCLAT1, LCORL, LDB1, LDHC, LDLR, LEF1-AS1, LEMD3, LENG8, LENG8-AS1, LENG9, LEPR,
LEPROT, LETM1, LFNG, LGALS1, LGMN, LHFPL6, LHPP, LHX2, LIAS, LIG1, LIG3, LIMA1, LIMD1, LIMK2, LIMS1, LIN28B-AS1, LIN37, LIN54, LINC00240, LINC00327, LINC00620, LINC00629, LINC00652, LINC00680, LINC00853,
LINC00863, LINC00869, LINC00886, LINC01128, LINC01140, LINC01273, LINC01275, LINC01322, LINC01359, LINC01391, LINC01409, LINC01431, LINC01547, LINC01558, LINC01569, LINC01778, LINC01780, LINC01962, LINC01990, LINC02166, LINC02202, LINC02268, LINC02288, LINC02321, LINC02356,
LINC02361, LINC02482, LINC02609, LINC02762, LINC02777, LINC02846, LINC02848, LINC02851, LINC02944, LINC02980, LINC03009, LINC03011, LINC03014, LINC03100, LINGO1, LIPA, LIPT1, LIPT2, LITATS1, LIX1L, LIX1L-AS1, LLGL1, LMAN2, LMAN2L, LMBR1,
LMCD1, LMF2, LMLN, LMNB1, LMNB1-DT, LMNTD2, LMTK2, LNC-LBCS, LNCATV, LNCOC1, LNCTAM34A, LNPK, LOC100130612, LOC100507053, LOC100996437, LOC101926907, LOC101927344, LOC101927572, LOC101927609, LOC101927687, LOC101927702, LOC101927993, LOC101929408, LOC102724087, LOC102724159,
LOC105274304, LOC105369167, LOC105369885, LOC105370532, LOC105371062, LOC105371083, LOC105371240, LOC105371899, LOC105372295, LOC105372430, LOC105372480, LOC105372558, LOC105373974, LOC105376060, LOC105377134, LOC107986277, LOC124900193, LOC124900275, LOC124900339, LOC124900430, LOC124901355, LOC124901405, LOC124902769, LOC124903931, LOC124904048,
LOC124904411, LOC124904522, LOC124904795, LOC124906712, LOC127814295, LOC400622, LOC729732, LOH12CR2, LONP1, LOXL1-AS1, LPCAT1, LPCAT3, LRCH4, LRFN2, LRFN3, LRFN5, LRIF1, LRIG1, LRIG2, LRIG2-DT, LRP2BP, LRP4-AS1, LRP6, LRPPRC, LRRC1,
LRRC14, LRRC20, LRRC23, LRRC34, LRRC37A3, LRRC37B, LRRC40, LRRC45, LRRC46, LRRC56, LRRC57, LRRC59, LRRC74B, LRRC75B, LRRC8A, LRRC8B, LRRC8C, LRRC8D, LRRC8E, LRRCC1, LRRD1, LRRFIP2, LRRIQ3, LRSAM1, LRWD1,
LSG1, LSM10, LSM11, LSM12, LSM2, LSM4, LSM5, LSM7, LSM8, LSR, LTA4H, LTAP1, LTBP4, LTO1, LTV1, LUC7L, LUC7L2, LUZP1, LYNX1, LYPLA2, LYPLAL1, LYPLAL1-DT, LYRM4, LYSMD1, LZTFL1,
LZTR1, M6PR, MACIR, MACO1, MACROD1, MACROD2, MACROH2A1, MAD1L1, MAD2L1BP, MAD2L2, MADCAM1, MAEA, MAF1, MAFA, MAFB, MAFG, MAGEF1, MAGI1, MAGI2-AS3, MAGI3, MAGOH, MAGOH-DT, MAGOHB, MAK16, MALAT1,
MALSU1, MAML1, MAML3, MAN1A1, MAN1B1, MAN1B1-DT, MAN1C1, MAN2A2, MAN2B2, MANBA, MANBAL, MANEA-DT, MANEAL, MANF, MAP1A, MAP1LC3B, MAP1S, MAP2K4, MAP2K5, MAP2K5-DT, MAP2K6, MAP2K7, MAP3K11, MAP3K13, MAP3K14,
MAP3K3, MAP3K9, MAP3K9-DT, MAP4, MAP4K4, MAP7-AS1, MAP7D2, MAPK1, MAPK11, MAPK14, MAPK3, MAPK4, MAPK6, MAPK6-DT, MAPK8, MAPKAP1, MAPKAPK5, MAPKAPK5-AS1, MAPRE1, MAPRE2, MAPRE3, MAPT, MARCHF2, MARCHF3, MARCHF4,
MARCHF5, MARCHF7, MARCHF8, MARCHF9, MARCKS, MARF1, MARK3, MARK4, MARS1, MARS2, MAST1, MAST4, MASTL, MAT2B, MATCAP2, MATN1-AS1, MATR3, MAVS, MAX, MAZ, MBD1, MBD2, MBD3, MBL1P, MBLAC2,
MBNL1, MBNL1-AS1, MBOAT2, MBTPS1, MBTPS2, MCAT, MCCC1, MCFD2, MCL1, MCM10, MCM2, MCM3, MCM3AP, MCM4, MCM5, MCM7, MCM8, MCM8-AS1, MCM9, MCMBP, MCOLN1, MCPH1, MCPH1-DT, MCRIP1, MCRIP2,
MCRS1, MCTS2, MCUB, MCUR1, MDC1, MDH1, MDM2, MDN1, ME2, MEAF6, MECR, MED1, MED10, MED12L, MED13, MED15, MED16, MED18, MED19, MED21, MED23, MED24, MED25, MED26, MED29,
MED30, MED4, MED7, MED9, MEF2C, MEF2C-AS2, MEGF8, MEGF9, MELK, MEMO1, MEN1, MERTK, MESD, METAP1D, METAP2, Metazoa_SRP, METTL1, METTL15, METTL21A, METTL23, METTL26, METTL27, METTL2A, METTL2B, METTL3,
METTL4, METTL5, METTL9, MFAP1, MFAP3, MFN2, MFSD1, MFSD11, MFSD12, MFSD8, MGAT2, MGAT4A, MGAT4B, MGAT5, MGAT5B, MGME1, MIA2, MIA2-AS1, MIA3, MIATNB, MIB1, MIB2, MICAL3, MICALL1, MICOS10,
MICOS10-DT, MICOS13, MICU3, MID1IP1, MIEF1, MIEF2, MIER1, MIER2, MIGA1, MIIP, MIMS1, MINCR, MINDY1, MINDY2, MINDY2-DT, MINDY3, MINDY4, MINK1, MINPP1, MIOS, MIPEP, MIPEPP3, MIPOL1, MIR1302-3, MIR153-1,
MIR17HG, MIR1915, MIR1915HG, MIR210, MIR210HG, MIR2113HG, MIR22HG, MIR3143, MIR3178, MIR3180-4, MIR3180-5, MIR3188, MIR3190, MIR34AHG, MIR3613, MIR3659HG, MIR3663, MIR3912, MIR3913-1, MIR3928, MIR3936HG, MIR4281, MIR4449, MIR4453HG, MIR4479,
MIR4482, MIR4500HG, MIR4512, MIR4515, MIR4522, MIR4525, MIR4674, MIR4710, MIR4733, MIR4734, MIR4795, MIR4999, MIR5087, MIR5188, MIR5695, MIR5708, MIR6090, MIR615, MIR6815, MIR7-3, MIR7-3HG, MIR7155, MIR760, MIR9-1HG, MIR99AHG,
MIS12, MIS18A, MIS18BP1, MITF, MIX23, MKKS, MKLN1, MKLN1-AS, MKNK2, MKRN1, MKS1, MKX, MLEC, MLF1, MLF1-DT, MLF2, MLLT1, MLLT10, MMACHC, MMP17, MMP24OS, MMS19, MMS22L, MMUT, MN1,
MNAT1, MNMIP1, MNT, MNX1, MOB3A, MOB4, MOCS2, MOCS2-DT, MOCS3, MON1A, MON1B, MORF4L1, MORF4L2, MORN1, MORN3, MORN4, MORN5, MOSPD2, MOSPD3, MOV10L1, MPC1, MPDU1, MPDU1-AS1, MPDZ, MPHOSPH6,
MPHOSPH8, MPHOSPH9, MPP1, MPP2, MPRIP, MPV17L2, MRE11, MRFAP1L2, MRGBP, MRM2, MRM3, MRNIP, MRNIP-DT, MROH6, MRPL1, MRPL10, MRPL12, MRPL17, MRPL18, MRPL2, MRPL20, MRPL20-AS1, MRPL21, MRPL24, MRPL27,
MRPL28, MRPL3, MRPL36, MRPL37, MRPL39, MRPL40, MRPL42, MRPL44, MRPL45, MRPL46, MRPL48, MRPL49, MRPL50, MRPL51, MRPL52, MRPL53, MRPL54, MRPL55, MRPL57, MRPL9, MRPS10, MRPS11, MRPS14, MRPS15, MRPS16,
MRPS17, MRPS18A, MRPS18C, MRPS2, MRPS21, MRPS24, MRPS25, MRPS26, MRPS27, MRPS28, MRPS31P5, MRPS35, MRPS5, MRPS6, MRPS7, MRPS9, MRRF, MRTFA, MSANTD2, MSANTD2-AS1, MSANTD4, MSH5, MSH5-SAPCD1, MSH6, MSL1,
MSL3P1, MSMO1, MST1, MSTO1, MSX2, MT1X, MT2A, MTA2, MTCH1, MTCH2, MTCL2, MTCP1, MTERF1, MTERF2, MTERF3, MTERF4, MTF1, MTF2, MTFP1, MTFR1, MTFR1L, MTFR2, MTHFD1L, MTHFD2, MTHFD2L,
MTHFR, MTHFSD, MTIF2, MTIF3, MTMR12, MTMR14, MTMR2, MTMR4, MTMR9, MTO1, MTPN, MTRF1, MTRF1L, MTRFR, MTRR, MTSS2, MTTP, MTURN, MTX2, MUS81, MUTYH, MVB12A, MVD, MVK, MXD4,
MXI1, MYADM, MYB, MYBL1, MYBL2, MYCBP2-AS1, MYDGF, MYG1, MYH10, MYH14, MYH9, MYH9-DT, MYL5, MYLIP, MYNN, MYO18A, MYO19, MYO3A, MYO5C, MYO9B, MYRIP, MYSM1, MZT2B, N4BP2L2, NAA10,
NAA20, NAA35, NAA40, NAA50, NAA60, NAALADL2, NABP1, NABP2, NACA, NACC1, NADK2, NAE1, NAF1, NAGA, NAGK, NAGLU, NAIF1, NALT1, NAMPT, NAMPT-AS1, NANOS1, NANS, NAP1L4, NAPA, NAPB,
NAPG, NARF, NARF-AS2, NARS1, NAT10, NAT14, NAT9, NAV2, NBEAL1, NBEAL2, NBPF25P, NBR1, NCAM1, NCAM1-AS2, NCAPD2, NCAPD3, NCAPG, NCAPH, NCAPH2, NCBP2, NCBP2AS2, NCDN, NCEH1, NCKIPSD, NCOA3,
NCOA4, NCOA7, NDC1, NDC80, NDE1, NDEL1, NDFIP1, NDOR1, NDRG1, NDUFA10, NDUFA11, NDUFA12, NDUFA13, NDUFA3, NDUFA7, NDUFA8, NDUFAB1, NDUFAF4, NDUFAF5, NDUFAF7, NDUFB10, NDUFB2, NDUFB6, NDUFB9, NDUFC2,
NDUFC2-KCTD14, NDUFS2, NDUFS5, NDUFS6, NDUFS7, NDUFV1, NDUFV1-DT, NDUFV2, NDUFV2-AS1, NDUFV3, NEAT1, NEBL, NECAB3, NECAP1, NEDD1, NEGR1, NEIL3, NEK1, NEK10, NEK2, NEK2-DT, NEK4, NEK9, NELFE, NEMF,
NEMP1, NEMP2, NEMP2-DT, NENF, NET1, NEU1, NEU3, NEURL2, NEUROG1, NEUROG2, NEUROG3, NF1, NF2, NFASC, NFATC2IP, NFE2L1, NFE2L1-DT, NFE2L2, NFE2L3, NFIA, NFIX, NFKB1, NFKB2, NFKBID, NFKBIL1,
NFKBIZ, NFS1, NFX1, NFXL1, NFYA, NFYC, NGDN, NGFR, NGLY1, NHLRC2, NHP2, NHSL1, NIBAN3, NICN1, NID1, NIFK, NIP7, NIPA1, NIPAL3, NIPBL, NIPSNAP2, NISCH, NIT1, NKAIN1, NKAIN4,
NKAPD1, NKILA, NKIRAS1, NKIRAS2, NKPD1, NKRF, NKX2-1, NKX6-1, NLE1, NLGN1, NLGN2, NLK, NLRP14, NME1, NME1-NME2, NME4, NME7, NMRK1, NMT1, NMUR1, NOB1, NOC3L, NOC4L, NOD1, NOL10,
NOL11, NOL7, NOL8, NOM1, NOP10, NOP14, NOP16, NOP2, NOP53, NOP58, NORAD, NOSIP, NOTCH1, NOXA1, NPAS1, NPHP4, NPIPB2, NPLOC4, NPM1, NPPC, NPRL2, NPTN, NPTX1, NPTX2, NPW,
NR1D2, NR1H2, NR1H3, NR2C2, NR2C2AP, NR2F2, NR3C2, NR4A1, NR4A3, NRAS, NRAV, NRBF2, NRBP1, NRDC, NREP, NRGN, NRIP1, NRIP3, NRIP3-DT, NRM, NRP2, NRSN2, NRXN2, NSA2, NSD2,
NSD3, NSDHL, NSG2, NSMCE1, NSMCE1-DT, NSMCE2, NSMCE3, NSMF, NSRP1, NSUN3, NSUN5, NSUN6, NT5C, NTAN1, NTHL1, NUB1, NUBPL, NUCB2, NUCKS1, NUDC, NUDCD1, NUDCD2, NUDCD3, NUDT1, NUDT10,
NUDT16L1, NUDT17, NUDT18, NUDT2, NUDT22, NUDT3, NUDT6, NUDT9, NUF2, NUFIP1, NUFIP2, NUMA1, NUP133, NUP153, NUP155, NUP160, NUP188, NUP214, NUP37, NUP42, NUP54, NUP58, NUP85, NUP93, NUP93-DT,
NUS1, NUSAP1, NUTM1, NUTM2A-AS1, NVL, NXF1, NXPE3, OAF, OARD1, OAZ1, OAZ3, OBSCN-AS1, OBSL1, OCEL1, OCRL, ODAD1, ODAD3, ODAD4, ODF2, ODF2L, OGA, OGDHL, OGFR, OIP5, OIP5-AS1,
OLFM2, OLIG1, OLIG2, OPA1, OPA3, ORAI1, ORC1, ORC5, ORC6, ORMDL1, ORMDL2, ORMDL3, OS9, OSBP, OSBP2, OSBPL11, OSBPL9, OSCAR, OSGIN2, OSR2, OSTF1, OTUB1, OTUB2, OTUD1, OTUD3,
OTUD6B, OTUD6B-AS1, OTUD7A, OTUD7B, OTULIN, OTULIN-DT, OTX1, OXCT1, OXLD1, OXNAD1, OXSM, OXTR, P2RX4, P2RX6, P2RY2, P3H4, P4HA1, P4HA2, PAAF1, PABIR1, PABIR2, PABIR3, PABPC1, PABPC1L, PABPC4,
PABPN1, PACC1, PACRG, PACRGL, PACSIN2, PAF1, PAFAH2, PAIP2, PAIP2B, PAK1, PAK1IP1, PALLD, PALS1, PAM, PAN2, PANK1, PANK1-AS1, PANK2, PAPOLA, PAPSS1, PAQR4, PARAIL, PARD3B, PARD6A, PARD6B,
PARG, PARL, PARN, PARP1, PARP16, PARP4, PARP6, PARPBP, PARS2, PASK, PATL1, PATL1-DT, PATL2, PAX1, PAX6, PAXBP1, PAXBP1-AS1, PBK, PBRM1, PBX3, PBX4, PCBP1, PCBP1-AS1, PCBP2, PCBP4,
PCCB, PCDH10, PCDH8, PCDH9, PCGF3-AS1, PCGF6, PCID2, PCLAF, PCMTD2, PCNA, PCNP, PCNT, PCNX1, PCNX3, PCNX4, PCNX4-DT, PCSK4, PCSK5, PCSK6, PCYOX1L, PCYT2, PDCD11, PDCD2, PDCD2L, PDCD5,
PDCD6, PDCD6IPP2, PDCL, PDE11A, PDE3A, PDE4A, PDE4D, PDE6D, PDE7A, PDE8A, PDF, PDGFA, PDGFC, PDHA1, PDHX, PDIA4, PDIA5, PDIA6, PDK1, PDK2, PDK3, PDLIM1, PDLIM5, PDLIM7, PDPN,
PDRG1, PDXDC1, PDXDC2P, PDXDC2P-NPIPB14P, PDXK, PDXP, PDXP-DT, PDZD11, PDZD2, PDZD7, PDZD8, PDZD9, PEAK1, PEF1, PELI2, PELP1, PELP1-DT, PEMT, PER1, PER2, PER3, PET100, PEX1, PEX11G, PEX12,
PEX14, PEX2, PEX26, PEX3, PEX5, PFDN2, PFDN5, PFKFB3, PFKFB3-AS1, PFN2, PFN4, PGAM5, PGAP4, PGBD1, PGBD2, PGBD4, PGK1, PGM2, PGP, PGRMC2, PGS1, PHAX, PHB1, PHC2, PHETA1,
PHF1, PHF12, PHF13, PHF14, PHF20, PHF20L1, PHF5A, PHF6, PHF7, PHGDH, PHKA1, PHKB, PHKG2, PHLDA3, PHOSPHO1, PHPT1, PHRF1, PHYH, PI4K2A, PIAS4, PICALM, PICK1, PIERCE1, PIERCE2, PIGA,
PIGB, PIGBOS1, PIGC, PIGF, PIGG, PIGH, PIGK, PIGP, PIGS, PIGT, PIGU, PIGW, PIH1D1, PIH1D2, PIK3IP1, PIK3R3, PIKFYVE, PIM3, PIN4, PINX1, PIP4K2B, PIP4K2C, PIP4P1, PIP5K1A, PIP5KL1,
PIPOX, PITPNA, PITPNA-AS1, PITPNB, PITPNC1, PITRM1, PITX2, PITX3, PKD1, PKD1P6, PKD2, PKD2L2, PKIG, PKM, PKMYT1, PKN1, PKN2, PKN3, PKNOX1, PLA2G15, PLA2G4E-AS1, PLA2G6, PLAA, PLAAT1, PLAG1

Factor: Q9H2H0
